ZNF211 (zinc finger protein 211)
Homo sapiens, ChEA3 tissue library, liver

Content: genes co-expressed with the factor in samples of this tissue

Co-expressed genes (300):
ZNF761 OFD1 NRDC VN1R51P COL4A5 ANAPC4 ZNF558 UBE2Q2 CTD-2331H12.5 COL4A6 SLC1A3 TBC1D3K PRSS46P SLC25A36 ZNF614 HSP90B1 MAGED4B FLRT3 HSPA5 PLEKHH1 FAM219B HNRNPA1P27 TSPYL2 MOSPD1 ZNF432
CRELD1 HYOU1 CXCL17 MIS12 ZNF160 TMEM50B RP11-420K14.1 GAS2L1P2 PDIA3 ZNF204P NAP1L4P1 PDIA6 RFX6 PDIA4 RFPL3S MAGED1 PGF AFP ZNF419 MS4A18 ZNF223 SPINK1 S100A13 HNRNPA1P64 LGI4
DRAXINP1 OTX2 RCBTB1 CAPRIN2 OVOL2 AC226119.4 SLC9A7 SPINT1 SLC9A6 TMEM31 ZNF165 CASK ASRGL1 DUSP13B SMARCA1 AK4 HS6ST2 MIER3 GGT3P MANF ZNF177 CLDN18 MRPS6 PKDCC LCN9
GGTLC5P ZSCAN12P1 FAM9A FYRD1 DNAJB11 RPRM ZNF415 MIA-RAB4B EBF4 ZBTB40 PRPF39 LAMA1 PDCL3P4 OR8Q1P AP1G2 ZNF671 H2AP GPC3 ZMYM3 CNKSR1 FLRT2 ZNF195 ZSCAN4 OSBPL2 AC013268.3
IGF2BP2 TBC1D3B EDA2R GRIP2 CH17-248H7.2 ZNF816 BEX4 CYP4F25P RBM5 CRELD2 PWWP3B AC078899.3 ZNF550 SYTL5 SMG1P7 LHFPL2 OCLN CTD-2503O16.1 PTPRM IFRD1 ZNF600 HOOK3 ZG16 RGPD6 KCND1
NT5C2 STK26 DOCK3 CNOT11 CEACAM19 TRNP1 TNFRSF10B TOP3B MYRFL SOS1 RP11-417L14.1 ZRANB3 SPART HERPUD1 ASXL1 SSXP10 ALOX15B CLEC18C ZNF549 WSB1 PPP4R3A CPT1B MANBA RAB15 SF3B1
ZNF304 ESRP1 ZNF137P CAPN12 OOSP2 ZNF547 BCORL1 ABCA7 JADE3 GOLGA6L4 IHH OVOL1 PABIR2 ZNF391 TIA1 ARID3B DEF8 BRICD5 ZNF224 WASH6P ATP2A2 ZNF607 MYO3A RADX MOV10
MSTO1 ZNF154 GOLM1 CAPN14 CLCN6 GGTLC3 TRPV6 ZNF613 DDIT3 C10orf88 CH17-258A22.4 TCEAL8 RP11-599B13.9 RAB17 F11R ZNF222 TCEAL9 POLI TMEM164 ZIK1 RP11-166B2.1 ZNF182 FAM174B ZNF416 MARK2P9
MSTO2P DDOST SRSF12 FNBP4 NCBP3 ERP44 ARMCX3 GGA3 YTHDC1 BATF3 ZNF133 KPNA3 IGSF3 DCAF5 MERTK ZNF189 TBC1D29P C1orf116 IL37 SCMH1 FAR1 XXBAC-BCX105D18.9 ANO9 STK39 VSTM5
APBB1 REEP1 GOLGA8A CBX3P6 SEC31A NR0B1 PARM1 MORF4L2 HMGB3P31 AKAP17A XXBAC-BPG111L9.8 RBM39 FAM236A ZNF334 ZNF525 ZNF256 GJA1 RP11-642E20.3 CPHL1P CENPT NAPB C20orf202 TMED9 FAM199X ZNF711
RFPL3 CYMP KHDRBS2 RP3-407E4.2 STT3B ZNF701 SUCO ZNF615 RBM6 GPBP1 NEDD4L AC112497.1 DMRTC1B STX3 NCAPD2P1 ENPP7P11 HNRNPDL ZC3H7A RPS6KA3 EGFL8 MAP3K15 GNB3 ASB12 ZDHHC7 TUT4
APOOP4 AL355480.4 MEP1A EPCAM FAM220CP SKP2 OCRL TRIM6 SLC7A6 TMEM185A TMEM167A SLC7A6OS CLEC18B ELP1 P2RY6 MBD1 AC074141.3 OTUD5 HEPH FAM193B ZNF468 HCAR3 PI4KAP2 CALR HSPA12A
